Transcription factor: ZNF595 (zinc finger protein 595)
Species: Homo sapiens
Database: ChEA3 tissue library, fibroblast
Content: genes co-expressed with the factor in samples of this tissue

Co-expressed genes (300):
ATP1A4 ABHD18 CHST6 TLCD3B SPATA6L MDM4 TRIM73 ADIPOQ RNFT2 CDC20B INAVA SLC60A1 HINFP CCDC27 ZNF850 IKZF3 CTCFL SPN KCNJ5 ZNF382 ZC3H12D TSLIG1 SH2D3A PPP5D1P MYLK3
SCARF1 ZNF567 ZNF713 LRRC36 CATSPERG KLRD1 RPS6KA5 SEC14L6 LINC02210 ZNF8 ZNF843 RP11-111M22.2 OCLN PIGR RNF125 SAG RCSD1 PDE6B MSANTD1 CTD-2521M24.4 ZNF765 SLC52A1 ZNF506 LY9 CA5A
FCAR TMPRSS4 CDH7 HLA-DQB1 AKAP5 ZNF587 ASPA RP11-346I3.2 ABRAXAS1 ABHD1 SYT5 EFCAB11 LRRC37A5P SACK1F NLRP12 MCF2L2 ZNF829 ASB18 ZNF891 CACNG8 MEFV FAM227A SLC15A1 CLEC7A MPV17L
RP11-307A17.2 TMEM213 CIITA SLC19A4P RP11-461G12.2 SFXN2 SLC19A3 INO80C KCNG4 BRI3BP RP11-44D5.1 RAD52 CCDC122 FLJ42102 PXMP4 ZNF431 METTL2B PTBP2 AP006285.1 AP006285.2 ZNF793 GNG4 CMB9-22P13.1 CEP41 TSLIG3C
ZNF766 FAM221A CFAP69 PDE6A CD209 YWHAQP5 CYP4F3 KLHL6 ZNF383 SGSM1 FBXO15 POU2AF1 ZNF674 RP11-270M14.1 ZNF90 RP11-114N19.5 KCNV1 MAST1 Z97634.3 RO60 ANKLE1 AK7 PTAFR MTFMT CYP1A2
PCDHA9 ZNF714 NOS1 FRRS1L CHRNB4 CD84 ZNF99 PLEKHD1 ZIM3 FFAR4 FBXL18 PDCD6IPP2 GP2 C5AR1 ZNF844 C2orf81 ZNF154 NCMAP ZNF562 KIR3DX1 UNC13C SULT2A1 IZUMO2 DMAC2L CCDC30
STAP2 BDH1 CTC-281F24.3 ZNF253 ZBTB8A RPL23 PCDHA4 NIBAN3 ZNF788P TCF23 ONECUT3 EXD1 C2orf92 OPRD1 DNAAF1 ITK HCAR1 ZBTB8B RP11-390M11.1 RIMS2 CSMD3 SERPINA10 ATAD5 CCR4 NIM1K
CTRC SCN11A LRRD1 PTCHD1 ZNF430 RDH13 ASRGL1 TMEM68 SLC29A4 STMND1 CA14 MTND4P30 HELB SLC13A5 KCNB1 ZNF273 TRAPPC2 RP11-586D19.1 ZNF519 MAP4K1 KCTD19 RP11-169L17.3 TYW5 KCNA7 ZNF114
FAM124A ATP10B PRRG4 SPATA17 AC110926.4 ZNF566 ZNF486 ZNF675 CYP4F8 PRSS27 MGAT4C ZFP14 ZNF626 TLR10 C17orf75 CHST12 RPAIN INTU ZNF442 DUSP19 DCDC1 ZNF969P VWA5B1 ZNF124 ZNF716
ZNF556 SLITRK5 PLPP2 LDHAL6CP LIPH VSIG1 ACBD7 RP1L1 TMEM145 RP5-1000K24.2 NUBPL TMEM40 AL354828.2 ZNF347 HTN1 TTC16 ANKUB1 ZNF785 C12orf76 CYP2B7P ATF7IP2 RBM20 RBM22P2 SPIRE2 SDS
DHODH SMIM31 CFAP68 TMEM266 XKR4 MS4A10 MRPS17 DRC8 GFOD1 GALR1 PRND LRP2 MATK STK33 DNAH3 GABPB2 AP002962.1 COL9A1 AMD1P4 ATCAY FRMPD1 ETFBKMT TERB1 CA6 SLC27A5
C9orf85 SLFN12L TNFSF14 HAMP GPR82 IGSF6 FLT3LG SLC36A2 CFAP107 RP11-455G16.1 MTPAP MORN3 MOCS3 TM4SF19 SCIMP ATRX PDZD7 FLG2 POLN XPNPEP3 ZNF724 CCDC66 BTNL9 ZBTB25 ZNF814
